Transcription factor: MXI1 (MAX interactor 1, dimerization protein)
Species: Homo sapiens
Database: ChEA3, ReMap ChIP-seq library
Content: genes near the strongest ChIP-seq peaks of the factor, merged over experiments

Putative targets (1454):
MIDN, CIRBP, ATP5F1D, CBARP, CIRBP-AS1, FAM174C, PNPLA2, CRACR2B, CD151, JUNB, SNORA52, TLCD1, PER1, NEK8, PIDD1, RPLP2, TMEM88, KDM6B, SNORD4B, MIR5684, SNORD42A, VAMP2, SNORD4A, CYB5D1, MIR4258,
CKS1B, SHC1, SNORD42B, FLAD1, POLR2L, RPL23A, TSPAN4, PRDX2, RAB34, SNORD118, KLF16, TMEM107, MIR661, LENEP, STUB1, RHBDL1, RHOT2, WDR90, JMJD8, PPP1R14B, ERF, MIR6883, IER2, STX10, RNASEH2A,
TRAF4, PLCB3, SLC25A22, FKBP2, WDR24, PCYT2, MNT, GPR137, PANO1, BORCS6, FBXL16, ZBTB7B, SIRT7, H2AX, MAFG, MILIP, CIC, BBC3, PYGO2, TMUB1, FASTK, C2CD2L, GSK3A, SYNGR3, NPB,
ZNF598, NPW, GFER, NOXO1, METRN, NOL3, AGAP3, PROCA1, HSF4, DVL2, PHF23, BAD, RN7SL219P, RHOF, LINC01089, MCRIP2, SETD1B, RGL2, VEGFB, GABARAP, MIR3190, METTL26, FBXL15, ANTKMT, MATCAP1,
ALYREF, PSD, TBL3, ANAPC11, HMBS, PRR7-AS1, TRADD, DPAGT1, REXO1, ZFTRAF1, KIFC2, MIR324, EFNA2, FBXL8, NR1D1, RNF151, METTL23, JMJD6, CCDC9, DNAJC4, PRR7, DLG4, KCNK4, SNORA78, MIR6834,
SNHG9, RPS2, NFE2L1, WDR46, FIBP, PFDN6, COPZ2, MIR152, HSP90AB1, SLC33A2, SOX12, CCDC85B, ACADVL, TAPBP, CTSW, GPT, CATSPERZ, SNORA64, CDC25B, CENPB, FOXH1, EFEMP2, PPP1R16A, ESRRA, CDK5,
ABHD17A, SNORA10, MIR6873, PSENEN, NHERF2, U2AF1L4, PRRT2, CCDC106, CEND1, HNRNPF, MFSD11, ACTB, MAZ, IGFLR1, ZNF512B, VGF, SLC4A2, ELP5, PLEC, MIR636, IRF2BP2, CFL1, TUSC2, LIN37, PAGR1,
TRPT1, CHMP2A, MIR425, MRPL24, LRRC45, NDUFAF3, MIR4653, SRSF2, NUDT22, MIR191, CENPX, SPEF1, CTDNEP1, TONSL, UBE2M, MZF1-AS1, RAC3, HYAL2, PYCR1, ZBTB22, HAGHL, UCKL1, CCDC78, DALRD3, PBXIP1,
MIR6807, RASSF1-AS1, TUBB, RECQL4, MIR4647, LRRC14, EXOC3L1, ESYT1, NDUFB10, ZC3H10, GPS2, ZNF581, MDC1, ARHGDIA, TRIM28, U2AF2, ZNF580, TIGD5, DBN1, WFIKKN1, AP1S1, RN7SL525P, TUT1, EIF5A, MUS81,
EEF1D, HSPA1B, RPL41, SNORD3J, PPFIA3, C19orf73, CUEDC2, WDR6, PRCC, ENTREP3, RASSF1, ANKRD13B, RAD23A, ZMYND10-AS1, EFNA3, MVP, HSPA1A, RPL3L, LINC01730, MTA2, DCXR, HSPA1L, MAF1, AURKB, NEAT1,
CYC1, SLC35B2, UCKL1-AS1, MALAT1, TSEN34, MBOAT7, E2F4, UPK2, ISG20L2, MOGS, BCL9L, GIT1, MSL1, METTL25B, EEF1G, MIR6515, TFAP4, TPI1, CALR, MXRA7, GBA1, WBP1, SNORA70, AP4M1, RARA-AS1,
MYADML2, BEST2, RNF126, SPATA2L, MCM7, PIEZO1, ZNHIT2, SCAMP3, MIR25, MIR93, MIR106B, SNORA48, PFN1, MIR6737, ZBTB45, MIR4638, SKI, TRIM41, COASY, LSM2, COPS6, SNORD10, SAMD10, GADD45GIP1, EIF4A1,
JSRP1, GAPDH, SNORA67, OAZ1, FOSL1, SPAG7, CD68, ENO3, SNHG32, INO80B-WBP1, CRTC2, INO80B, PYCR3, WDR97, HYAL1, CYSRT1, ROM1, TONSL-AS1, CREB3L4, RNF208, TM7SF2, LRRC23, EML3, SHARPIN, SEPTIN1,
RPL10, FAAP20, PCGF2, SNORD48, HSPB6, SLC39A1, ZNF48, PROSER3, MRPL49, MIR6088, RNF224, MIR132, CDT1, FAU, MRPL53, NUTF2, ZMYND10, MIR212, THAP11, HSD17B1, PRPF6, MPDU1, B3GNT9, EFNA4, WDR81,
PIGO, MIR22HG, MIR6864, CENPT, H3C4, STOML2, INTS11, CPTP, EMC9, TRMT112, PRDX5, USP5, SLC34A3, MIR6865, CDCA3, RNA5SP440, MIR6747, RNF31, MLX, TAS1R3, RALGDS, LRRC24, MIR6893, LIN7B, FARSA,
PSME2, DAXX, FOSB, P4HB, H2AC7, MIR7703, ZNF784, MIR146B, ARHGAP45, OVCA2, NEURL4, H2BC7, HIC1, CRIP1, PSME1, MIR22, RNPEPL1, PSMB3, CISD3, MYL11, NDOR1, NFKB2, TMEM203, MIR6727, MAPK12,
SNORD52, KISS1R, CNN2, ACAP3, MDC1-AS1, TBC1D10B, PUSL1, ANKMY1, B3GALT4, IGF2BP3, ABCA7, GPAA1, H4C4, VPS9D1-AS1, RN7SL688P, TPRN, SSBP4, RPS15, HDAC10, EMD, HYAL3, NAA80, TEDC1, MIR6808, ASIC3,
APC2, POLR2E, R3HDM4, FITM1, CYB561D2, IMPDH2, ALDOA, GET3, LAMA5, TUBGCP6, NPRL2, FSTL3, RNU6-2, YBX2, TMEM259, ARID3A, DUSP28, RIN1, TUBB4B, ZNF3, C8orf82, APRT, TRIR, HCN3, MAPK11,
ZCCHC3, TTC31, MZF1, CLK2, ZNF771, CCDC142, CUTA, MIR4754, TBC1D17, H4C5, RPS5, AHNAK, SYNGAP1, UBC, FARSA-AS1, MIR6847, TMC4, DOT1L, AP3D1, TLCD2, DAND5, GPX4, MIR5188, B3GAT3, LINC00324,
RNY4P36, RPS9, NRSN2, CD248, NAPRT, PNKP, NRM, AKT1S1, VARS1, SLC2A4, MLLT10, VPS11, FAM89B, RNU6-866P, IFRD2, ZNF837, HES7, PPP1R18, SKIDA1, EXOSC4, DDA1, CLDN7, MIR4492, DVL1, WDR74,
RNU2-2, EHBP1L1, ZNRD2, ZNRD2-DT, THBS3, HEXIM1, ABHD8, TAFAZZIN, MTX1, NRSN2-AS1, GLB1L, STK16, HINFP, C6orf47, SOX15, GFUS, PA2G4, MKNK2, NRL, SDF2L1, TNPO2, C6orf47-AS1, ERCC1, IRF3, NAGLU,
DNASE1L1, TMEM179B, DENND4B, SLC25A11, GREP1, BCL2L12, MIR6751, NAT16, PTOV1-AS2, DCAF11, BRMS1, MIF4GD, SWSAP1, HRC, BSG, RNF167, GPS1, ADISSP, CLDN9, PIM3, TMEM223, RFNG, PRMT1, FLNA, MIR6748,
RPS21, MIR6514, BAG6, MGAT4B, CLDN6, TUBA4B, SENP3-EIF4A1, APOM, PPP4C, ABCB6, NAB2, PLEKHH3, CSNK2B, TNFRSF12A, SEMA3B-AS1, RNA5SP383, LMNA, SEMA3B, MIR4749, NFKBIE, SQSTM1, PHF1, MXI1, CRIP2, LDB1,
ZNF276, ANKZF1, SURF2, ATG9A, SURF1, GATD1, MROH6, KIF22, SNORD36C, SNORD36A, SNORD36B, SNORD24, DPM2, CNPY4, NEMP1, MEX3A, RPL7A, MED22, VPS28, JTB, HNRNPL, PLCD3, SMAD7, KMT2B, PTOV1-AS1,
TAF6, VPS9D1, ACAP1, CDC34, MIR301B, SENP3, NOTUM, MIR6821, FANCG, GPANK1, ACBD4, MIR130B, ACTG1, PKMYT1, B4GALT2, ATP6V0B, PTOV1, RNF225, TLCD3B, STX5, B4GAT1, TRIM7, INAFM1, EMILIN1, RARA,
TAF6L, RTKN, TUBB3, PIP5KL1, MIR6872, IRF9, LINC02166, CHD3, DAZAP1, PLEKHG2, SNORD22, ZNF526, AP5S1, PGP, SAPCD2, MIR4530, ID1, RPL35, THOC6, SNORD30, DEDD2, ARPC5L, FOXO3, ADAM15, SNORD96A,
PEAK3, KLF9, NAA38, HCFC1R1, VPS52, PSMA7, NXF1, SNORD28, RPS18, SS18L1, ELMO3, CIMIP2A, SYVN1, ATOSB, SNORD27, FAM131A, SNORD95, H2BC8, ZFP36, SNORD26, SIN3A, OST4, ABHD14A-ACY1, SNORD25, SNAPC2,
DPH1, SLC29A1, PCBP4, SNHG1, PPRC1, AGPAT1, SLC3A2, H2AC8, RNF5, BRICD5, SPSB2, MIR3193, MIR4726, PPP1R13L, ATP6V0C, POLR1G, LSMEM2, LINC02560, CTXN1, TNRC18, H2BC6, DUS1L, CDKN2D, C20orf96, NACC1,
PRR34, ZNF213-AS1, TRPM4, DPH2, MIRLET7BHG, PRR34-AS1, ZNF213, MIR92B, FSCN2, SLC25A39, MIR6833, ZNF584, KHK, CNTNAP1, ABHD14A, SRRT, MEF2D, E4F1, GZMM, RABL6, KRI1, GLIS2, MRGBP, ACY1, TGFBR3L,
TOB2, ABHD14B, LTBP3, IFFO1, MIR6875, RNU7-1, H3C2, TRMT1, C12orf57, RNU6-118P, LENG1, SCRT1, SNHG19, TRIP6, AMDHD2, TRAF7, ISG15, SNORD60, CCDC24, MAP1LC3B, RPS11, YIF1A, CCDC183-AS1, TRIM8, PSMC3IP,
PPM1N, TMEM151A, HES4, SNORD32A, RNU6-9, RPL13A, H2AC4, SNORD33, FERMT3, SNORD34, SNORD35A, FLYWCH1, MED16, POLR2G, MIR4321, SNORD35B, MPV17L2, MSRB1, GANAB, MIR6721, CCDC116, FASN, MIR647, PLK3, ST6GALNAC4,
MIR5088, REC8, LBX2-AS1, ENTPD2, IFI30, ZMIZ1, MUC1, FGF22, SNORD66, GGA3, LZTS2, KMT5A, PDLIM7, SLC27A5, LBX2, PTPN6, CHMP4A, PGAP6, MDP1, STPG3, CCR10, CD63, OGFR, MIR5695, EPOR,
FLOT1, FLYWCH2, DCST1-AS1, DYNLT4, ZMIZ1-AS1, MAP2K3, SCAMP4, CBX8, HRAS, IER3-AS1, MIR4750, LRRC56, LY6G5B, ISYNA1, H4C2, STK40, MRPS7, AGER, HEXIM2, ADAT3, NME4, GNB3, UAP1L1, AMH, OGFR-AS1,
PTCH1, FSCN1, FLT3LG, CASKIN1, MDK, MLST8, TMEM115, PCGF1, H2BC5, TECR, ASPSCR1, RACK1, BTBD19, MIR4688, CIAO3, TNFSF13, SYCE2, ZFP36L2, STPG3-AS1, SNORD41, PIK3R2, ALOXE3, RNU6-927P, TBX6, NR2F6,
ANKRD13D, WDR38, CCDC51, EGFL8, TMA7, PKLR, MIR1914, YDJC, MIR150, SNORA80C, MAP3K11, REX1BD, ATRIP, LRRC25, RHBDF1, INTS5, PCNX3, LINC01126, HMGA1, SBNO1, MIR8072, MPG, KCNK7, RTN2, MXRA8,
FBXO31, NELFB, SLC35A2, IER3, UFSP1, SYT5, PDZD7, SFXN3, PHPT1, OCEL1, FDPS, CCDC183, HDGF, MC1R, SOCS3, IPO4, PIM2, MIR328, KCNN1, SLC25A19, AGRN, VCP, DGAT1, TLX2, DECR2,
GNB2, VKORC1, CCND1, GLRX5, MAP2K7, SCARNA13, MIR1181, CHRM4, MRPL12, TSSK4, H1-4, VASN, MBLAC1, CSKMT, SNORA57, C11orf98, GAMT, MAMDC4, H2BC3, NPDC1, MAFK, SNHG10, HSD17B8, MRPL34, ZNF487,
BCKDK, H3C3, TMEM141, PAQR4, DIDO1, FBXW9, EIF4G1, MIR6726, ARL16, GID8, FBXL12, PBX2, SCYL1, RPL27, MIR6786, MYMX, UQCC3, TBC1D24, UBL5, LSM14B, MRPL28, HGS, GNB1, SLC52A2, EDC4,
IFI35, DBP, CATSPERQ, ZNF775, TUBA4A, BHLHE40-AS1, ABHD15, TMEM151B, MIR6835, EDF1, STIP1, BHLHE40, PDE4A, LBHD1, DNAJB2, MIR612, CLIC1, DDAH2, TPGS1, ANKRD39, ANKRD23, MSH5, MIR219A1, FCGRT, PAM16,
MSH5-SAPCD1, TM9SF1, RAB3A, TMEM129, NQO2, TACC3, LINC01011, RNU6-1337P, SREBF1, RXRB, GIGYF1, LINC02288, EFNA1, ZNF865, LINC01977, LINGO3, AP2M1, RING1, SSNA1, ATG16L2, SLC39A7, ZNF446, ANAPC2, MIR639, DVL3,
PPT2-EGFL8, LINC00899, ADM, F12, MAN1B1-DT, PLPPR2, H3C6, EHD1, TMEM198, ZBTB3, HYOU1, DNAJB1, MBD3, CHPF, MAN1B1, ZNF846, FTL, PTMS, PHF13, SERTAD3, PPT2, ZNF628, GRK2, AJM1, FOS,
ICAM5, MIR1229, ISOC2, NTN3, CAPN10-DT, CAPN10, TRMT61A, JOSD1, ING1, CARS2, RN7SL693P, RUSC1, ACD, H4C1, FBXL6, PIH1D1, PARD6A, PRRT1, CNIH2, GLIS2-AS1, SLBP, NIBAN2, HSPB1, ALDH16A1, SIGMAR1,
GALT, MIR4505, RNY4P10, USP39, SLC12A9-AS1, PRSS53, MLF2, CEMP1, SLC16A3, RTN4RL1, POLRMT, TMEM150A, AGBL5-IT1, SYNCRIP, RNA5SP473, DQX1, SNX33, MAST1, TP53I13, MIR5004, ATN1, KLHL21, CDC37, TMEM91, HLA-DMA,
MIR3178, MINCR, LMNTD2, MGAT2, MIR192, CCDC124, SLC35E1, RPL36AL, ARRDC1, HTRA2, MIR194-2, RASSF7, TIMM17B, MIR23A, DNAAF2, NEDD8-MDP1, GTPBP1, TGFB1, BRD2, RNF181, IRF2BPL, CDK10, GMPR2, ZNF497, NEDD8,
PQBP1, AMPD3, ITPKC, ZMYND19, MIR27A, GRN, MACROD1, RPL18, PLTP, HCN2, AUP1, P4HTM, NEURL2, GP1BA, IMP3, MYL6B, CD2BP2, MIR24-2, ASIC4, BEST4, GRIN3B, SPHK2, HMGN4, ST6GALNAC6, COQ8B,
SLC50A1, RUSC1-AS1, C19orf25, ICAM4, MIR210, MIR4690, SIPA1, MIR210HG, IER5L, H3C1, LINC01431, SURF6, CALML6, TRIB3, LINC01962, AURKAIP1, SRF, MLLT6, DNASE1L2, LINC01569, MIR194-2HG, SERTAD1, CCDC57, EEF2, CTSA,
LYPLA2, ATF4, YPEL3, ENO2, KCTD2, ANO8, EIF2B4, SNX17, RBM14-RBM4, RBM14, GTPBP3, ID2-AS1, BAZ2A, FGF11, SLC1A5, DCST2, MIR3188, DCST1, JUND, RDH5, TSC2, PPP1R3E, VEGFA, UBXN1, CAMTA2,
KREMEN2, UBA52, KRTCAP2, GPSM3, TRIM46, FIZ1, ID2, RNU6-362P, MIR6848, RTBDN, REPIN1, SLC61A1, ICAM1, SNORD37, MIR6787, RNU4-39P, GRK6, PRRC2B, DCTPP1, IL11RA, C16orf86, DYNC1H1, SNORD59A, NTHL1, NXT1,
PPIL2, C10orf95-AS1, ICMT, ATP5F1B, CDK6, TMEM102, ICMT-DT, JADE2, PLXNB1, MIR6832, CHRNB1, ZNF324, GALE, USHBP1, CATSPERH, PPOX, USP21, MIR6750, CLCN2, VPS51, SCD, TRIM47, POLR2H, FBXL19, LINC01220,
MIR3619, PRR19, FBXL19-AS1, ENKD1, ZNF513, RN7SL573P, ZNF205, MIR4292, VASP, C11orf68, CASC3, ANKLE1, RAB25, SET, RPS16, LINC00184, ATP5PD, RNU6-384P, SLC39A4, FRMD8, STK11, SCARNA10, DRAP1, RPL29, MIR5787,
TUBG2, HOMEZ, NOP2, BCL2L2-PABPN1, GRINA, TMEM250, RPL8, MIR6850, SUPT5H, SLC25A10, LAMA5-AS1, MIR3132, GZF1, DPM3, ETFB, ZFAND2B, MIR6768, ZNF646, SLC38A2, ZNF668, H1-2, LY6G5C, RN7SL236P, CDH24, FDX2,
LAMTOR2, GCAT, RN7SL385P, IRF2BP1, RNU7-160P, BCL2L2, PPP1R35, RAB13, ZNF79, SIX5, MIR6749, ZNF524, TSC22D2, SBNO2, FAAP100, ZNF696, MRPL43, SEMA4C, TTC9C, SPATA25, SURF4, ADM5, COL9A3, GLI4, SNORD38A,
PRKACA, PUS1, LSM4, KAT8, CKB, LGALS1, ARID3C, DHPS, PFN3, UBQLN4, PERM1, TWNK, RNU6-195P, PDXP, HNRNPUL2-BSCL2, LY6G6C, HNRNPUL2, CHCHD1, TRAF2, STKLD1, ZGLP1, HDDC3, SNORD46, GDF11, MIB2,
DPH7, MIR3189, SBF2, CBX4, PDF, MEIS2, HMG20B, MBD6, SNORD55, DDIT3, ATP6AP1, C8orf58, SCARF1, KCTD11, RILP, GSDMD, HES3, LASP1, VAMP5, C2orf68, TIMM44, ZNF34, MIR1244-1, ATG2A, CRABP2,
GNAI2, SSH3, H1-1, PTPRH, CELSR3, STMN3, NDUFS8, PLA2G15, ZSWIM8, RN7SL353P, RTEL1, C10orf95, RUNDC3A-AS1, PTMA, LAG3, MIR4734, NANOS3, NUMBL, FBRS, MYADM, MICOS13, DM1-AS, ZNF358, VAT1, PPP2R5B,
TEDC2, SERPINE1, LINC02585, ARHGAP33, SAMD1, NAT14, LSM10, ZNF747, ZNF764, ADCK5, DHX16, RPS8, HDAC5, RNH1, TMEM52, SNAPC4, USE1, CLDND2, HNRNPA1, RND2, HSD11B1L, ALDH3B1, MCOLN1, CBX5, MRPL4,
MRI1, PHRF1, PRCD, MARCHF9, TNFAIP1, MIR200CHG, PTGR3, H4C9, PPP1R27, ACHE, ZCWPW1, IFT20, RARG, UNC45A, MIR616, NHLRC4, PIGQ, NEU1, TSHZ1, ZNF517, BABAM1, LRRN4CL, MFSD12, RNU6-97P, PITHD1,
TREX1, MEPCE, ELOA-AS1, CDK4, RNF44, SMIM29, PAFAH1B3, RAB1B, C1orf122, ABCB8, MIR200C, VAV2, LRP1, PCK2, H1-0, ZNF692, PMVK, EPHA2, BTBD2, H2AC11, ORAI3, MRPL58, MIR141, YRDC, STC2,
LIX1L, RTEL1-TNFRSF6B, ITGA7, ANKRD34A
